# L-amino-acid N-acetyltransferase activity

Organism: Escherichia coli K-12
Source: Gene Ontology annotations
Aspect: molecular function
Evidence codes: IEA electronic annotation

Catalysis of the reaction: acetyl-CoA + a L-amino acid = CoA + an N-acetyl-L-amino-acid. In some cases other acetyl containing molecules can be used as donor.

Genes annotated directly (1):
- mnaT (L-amino acid N-acyltransferase): enables, IEA

Further genes annotated to more specific terms (2):
- yhhY (N-acetyltransferase YhhY)
- argA (N-acetylglutamate synthase)

Identifier: GO:0140085
Parent terms: is a amino acid acyltransferase activity
Child terms with annotated genes: L-glutamate N-acetyltransferase activity, acting on acetyl-CoA as donor (1); L-glutamate N-acetyltransferase activity, acting on acetyl-L-ornithine as donor (1); L-phenylalanine N-acetyltransferase activity (1); L-methionine N-acyltransferase activity (2)
